HSPB7 (Homo sapiens): relations recorded in curated interaction databases

HSPB7 interacts with APP (BioGRID) [PMID 21832049]; BAG3 (IntAct/BioGRID) [PMID 32296183]; BPTF (IntAct/BioGRID) [PMID 28514442, 33961781]; C22orf15 (IntAct/BioGRID) [PMID 32296183]; CEP76 (IntAct/BioGRID) [PMID 25416956, 32296183]; DDIT4L (IntAct/BioGRID) [PMID 32296183]; DYNLT1 (IntAct/BioGRID) [PMID 32296183]; FLNA (IntAct/BioGRID) [PMID 25416956, 28514442, 32296183, 33961781]; FLNB (IntAct/BioGRID) [PMID 28514442, 33961781]; FLNC (IntAct/BioGRID) [PMID 28514442, 33961781]; GUCD1 (IntAct/BioGRID) [PMID 32296183]; HSPB8 (IntAct/BioGRID/HPRD) [PMID 14594798, 16189514, 25416956, 32296183]; IKZF3 (IntAct) [PMID 32296183]; PCNA (IntAct) [PMID 26030842]; PDLIM7 (IntAct/BioGRID) [PMID 32296183]; PIP4K2B (IntAct/BioGRID) [PMID 32296183]; PLEKHF2 (IntAct/BioGRID) [PMID 25416956, 32296183]; PRDM14 (IntAct/BioGRID) [PMID 25416956]; REL (IntAct/BioGRID) [PMID 25416956, 32296183]; SF3B4 (IntAct/BioGRID) [PMID 25416956]; SYCE1 (IntAct/BioGRID) [PMID 25416956]; TCF4 (IntAct/BioGRID) [PMID 25416956, 32296183]; TEPSIN (IntAct/BioGRID) [PMID 32296183]; TRIM23 (IntAct/BioGRID) [PMID 25416956]; UBXN1 (IntAct) [PMID 32296183].